Organism: Rattus norvegicus
Source: miEAA, GO Annotations indirect mature

microRNAs (1):
rno-miR-132-3p

microRNA set: ventricular system development (GO:0021591)
